Organism: Caenorhabditis elegans
Source: WormBase phenotype annotations

Genes whose perturbation gives this phenotype (15):
- dnc-2 (putative dynactin subunit 2): (RNAi) WBPaper00003225
- goa-1 (Guanine nucleotide-binding protein G(o) subunit alpha): (RNAi) WBPaper00005878; (RNAi) WBPaper00031420
- lin-5 (Spindle apparatus protein lin-5): (RNAi) WBPaper00005878; (RNAi) WBPaper00032910
- dsh-2 (DiSHevelled related): (RNAi) WBPaper00037146
- mom-5 (Protein mom-5): (RNAi) WBPaper00031420; (RNAi) WBPaper00037146
- par-2 (RING-type domain-containing protein): (allele) WB:WBVar00088022
- gsk-3 (Glycogen synthase kinase-3): (RNAi) WBPaper00037146
- gpr-2 (G-protein regulator 2): (RNAi) WBPaper00005878
- Y18D10A.29 (ncRNA): (RNAi) WBPaper00037146
- mom-2 (Protein mom-2): (RNAi) WBPaper00037146
- src-1 (Tyrosine protein-kinase src-1): (RNAi) WBPaper00031420
- gpa-16 (Guanine nucleotide-binding protein alpha-16 subunit): (RNAi) WBPaper00005878; (RNAi) WBPaper00006200
- gpr-1 (G-protein regulator 1): (RNAi) WBPaper00005878
- dnc-1 (Dynactin subunit 1;Dynein associated protein domain-containing protein): (RNAi) WBPaper00003225; (RNAi) WBPaper00031420
- mig-5 (Segment polarity protein dishevelled homolog mig-5): (RNAi) WBPaper00037146

Further genes annotated to more specific terms (23):
aos-1 tost-1 T10B5.3 zyg-11 cpsf-2 wdr-20 ptr-2 rnr-2 rpn-3 let-99 pid-3 lrr-1 ZK1127.5 aspm-1 knl-3 rpn-9 cpsf-4 mbk-2 npp-1 smc-4 ran-3 cdl-1 cyp-31A2

Phenotype: spindle rotation defective early emb
Rotation of the embryonic spindle is aberrant.
Identifier: WBPhenotype:0001107
Parent terms: is a mitotic spindle defective early emb; is a spindle rotation variant
Child terms with annotated genes: P0 spindle rotation failure early emb (15); P0 spindle rotation delayed early emb (13)
